# TG(14:1(9Z)/20:3n6/20:4(5Z,8Z,11Z,14Z))

Organism: Homo sapiens
Source: Harmonizome dataset HMDB Metabolites of Enzymes
Set type: metabolite
Association: protein-metabolite associations by manual literature curation
Measurement: association by literature curation

Genes (34):
- LIPF (lipase F, gastric type)
- APOA4 (apolipoprotein A4)
- MOGAT2 (monoacylglycerol O-acyltransferase 2)
- CPT2 (carnitine palmitoyltransferase 2)
- APOA5 (apolipoprotein A5)
- SLC27A1 (solute carrier family 27 member 1)
- CD36 (CD36 molecule (CD36 blood group))
- MOGAT1 (monoacylglycerol O-acyltransferase 1)
- PNLIPRP2 (pancreatic lipase related protein 2 (gene/pseudogene))
- LIPA (lipase A, lysosomal acid type)
- MGLL (monoglyceride lipase)
- PNPLA4 (patatin like domain 4, phospholipase and triacylglycerol lipase)
- PLB1 (phospholipase B1)
- APOC3 (apolipoprotein C3)
- CEL (carboxyl ester lipase)
- APOE (apolipoprotein E)
- PNPLA3 (patatin like domain 3, 1-acylglycerol-3-phosphate O-acyltransferase)
- CES1 (carboxylesterase 1)
- CETP (cholesteryl ester transfer protein)
- PNLIPRP1 (pancreatic lipase related protein 1)
- APOB (apolipoprotein B)
- LIPG (lipase G, endothelial type)
- APOA1 (apolipoprotein A1)
- DGAT1 (diacylglycerol O-acyltransferase 1)
- P4HB (prolyl 4-hydroxylase subunit beta)
- CPT1B (carnitine palmitoyltransferase 1B)
- PNLIP (pancreatic lipase)
- MTTP (microsomal triglyceride transfer protein)
- LPL (lipoprotein lipase)
- LIPE (lipase E, hormone sensitive type)
- MOGAT3 (monoacylglycerol O-acyltransferase 3)
- DGAT2 (diacylglycerol O-acyltransferase 2)
- CPT1A (carnitine palmitoyltransferase 1A)
- LIPC (lipase C, hepatic type)

Link: http://www.hmdb.ca/metabolites/HMDB48150
